Organism: Homo sapiens
Source: ChEA3 tissue library, heart
Content: genes co-expressed with the factor in samples of this tissue

Co-expressed genes (300):
PAX2, PKHD1, HOXD10, FUT9, PCDH15, SLC12A1, KCNJ16, CDH7, CCDC198, SLC5A8, FAT2, ELF5, CLDN8, HOXB9, DACH2, LRRIQ1, PTPRO, SLC34A1, KCNJ1, RPL35AP31, HOXD9, ARMC3, HOXD4, TSBP1, SLC13A1,
KCNJ15, CASR, RXFP2, BMP3, VAV3, SLC17A1, SIM1, CFAP43, NKAIN3, FBXL21P, CHRNA7, HAO2, CLDN16, PIK3C2G, RP11-577N1.2, RPL21P109, ADAMTS16, DCHS2, SPAG17, HOXD3, AXDND1, ROBO2, TMEM72, CDH16, HNF4G,
DPP6, ATP6V0A4, NOTCH2, PAX8, CUBN, DNAH7, UGT8, RP13-644M16.5, FMN1, OLFM3, BTNL2, RP5-862P8.2, FAT3, POU3F4, LHFPL3, POU3F3, SEMA3D, ADGRG2, DNAH6, RP11-261B23.2, CLEC18B, GPC5, HOXA5, ATRNL1, SCIN,
FAT1, MST1L, DCC, AC005588.2, FREM1, USP17L2, SULT1C3, DACH1, ZNF663P, ELAVL4, NEBL, HNRNPH1, TINAG, AC009336.19, OCA2, TAS2R3, TSGA10, CA10, RPL17P19, CCDC14, BHMT, KIAA1210, PTPRQ, IFNK, NRG3,
TMEM169, ZNF492, DDX17, DNAH14, AC004945.1, GRM7, SHANK2, AP000866.1, TCP11X2, RTKN2, HOXC4, RFX3, LRRC19, WT1, TXNP6, EYA1, MECOM, MTMR7, CLEC18A, SACK1A, TMPRSS2, NDST3, HOXA2, TMPO, SYTL2,
TDRD5, HOOK1, REN, USP17L11, ANKDD1B, FRMD1, BMPR1B, CENPF, HOXD8, KIF12, TMPRSS4, UNC5C, TOP2A, NTRK2, KLHDC7A, TIA1, HOXB6, HEPHL1, DNAH5, OPCML, SFPQ, HOXD11, ADGRV1, HMGA2, GPC3,
NEXMIF, RP11-86K22.1, NUP58P1, PRSS37, DYNC2H1, PHACTR2P1, UGT3A1, ZNF99, FRAS1, PROM2, NRIP1, SPEF2, MAGI2, ADAMTS20, PTBP3, SETBP1, HOXB3, PRKDC, PDZRN4, ZNF43, NXF2B, CHRM3, HMGB1, RP11-173G21.1, MATR3,
KCNG3, NNAT, SLC3A1, LRP6, CBX5, SLCO4C1, A1CF, XRCC5, HYDIN, GEMIN8P3, DNAH12, HOXC11, KIF15, NPHS1, N4BP2, HNRNPR, HNRNPA1P29, FAM133CP, ZNF334, HOXA9, DICER1, TAS2R4, ZNF300, PLPPR1, KSR2,
CRYBG1, GLYAT, OTUD3, PCDH18, HELLS, CFAP91, MBNL3, FAM169A, COBLL1, FZD3, LRATD1, USP17L7, NOTCH2NLA, MEST, MNS1, LRFN5, PEG3, CPSF6, SLC26A7, ZNF736, ZNF726, NBPF10, AC006042.8, RASSF10, UNC5D,
HNRNPU, PRDX3P3, STXBP4, EMX2, HNRNPA1P2, SRRM1P3, TCP11X1, PSMD10P1, HOXA10, ITGB3BP, UTRN, TTC29, LMX1B, ANKRD36, CSMD3, TRPM3, XRCC2, MAPK10, SMAD2, LRRC4C, HNF1B, ZNF594, ZNF519, ETNK1, FUBP1,
CCDC169, CCSER1, ZNF37BP, NUCKS1, SYNE2, MIB1, ZNF84, AC026348.1, RPL21P32, AKAP12, TNC, AC109631.1, MEIS1, GRHL2, RP11-183E9.2, XPO1, SLC16A10, AC243790.1, CENPE, MDH1B, ZNF678, HOXC9, MYO5B, MTRNR2L11, SPICE1,
ZNF207, RAB11FIP2, ASPM, PRLR, MBD5, SHISA9, CLDN19, CLCN5, SF3B1, ZFP62, ZNF107, REST, CCDC171, WDR17, AGXT2, DMTF1, GEN1, CBLN4, DEFB1, PURG, GFRA1, MOB3B, SUV39H2, FMNL2, FAT4

Transcription factor: TFCP2L1 (transcription factor CP2 like 1)
